Organism: Homo sapiens
Source: miEAA, GO Annotations indirect mature

microRNAs (2):
hsa-miR-192-5p, hsa-miR-215-5p

microRNA set: malonyl-CoA synthetase activity (GO:0090409)
